Gene set: H3K4me3_Brain Germinal Matrix (part 1 of 2)
Species: Homo sapiens
Database: Harmonizome dataset Roadmap Epigenomics Histone Modification Site Profiles
Set type: histone modification site profile
Association: gene-histone modification site profile associations by modification of histone near gene in cell or tissue
Measurement: histone DNA-binding by ChIP-seq

Genes (5655):
PAM16, SPR, BLOC1S5, FAM24B, ZNF804A, ZNF641, ATG16L2, FAM50B, GNG11, SCML4, TMEM184C, EXOC3-AS1, LRRC49, IQCB1, PPCS, THAP5, CTSC, SNX24, NGF, HIRA, CNOT3, GLT8D1, POLR2J4, HSPB8, TRMT10C,
CASTOR1, AGGF1, BZW2, IDH3G, SAXO6, ZMYM6, METTL27, NAA60, VAMP4, WWOX, SCAND3, PXMP2, PAN2, EEF1E1, NFE2, WAPL, NPNT, DYDC2, POLE3, LRP3, KPNA4, LOC389765, ZNF749, AFTPH, ANKHD1-EIF4EBP3,
SMO, RMDN3, ZNF573, CNTN2, ALG1, RAD52, ABRAXAS1, JMJD7-PLA2G4B, SNRNP25, ABL1, STX11, PPARA, CHMP1A, ZNF70, MAX, GEMIN8, TRPC4, DEF8, RTP1, MED6, CAVIN3, KBTBD8, AMOT, MCOLN3, HEBP2,
HOXB13, SLC75A1, RAB3A, PEX3, C5orf22, NEXN, FBXO38, CAPRIN2, ADGRF3, C5orf15, CCNA1, MINAR1, LOC645434, FOXRED2, ITPR1, HLA-L, ATP23, NDUFB11, PASK, SNRPN, BRCC3, ATP6V1H, ANKHD1, ST20-MTHFS, ZFC3H1,
TARS2, LAMTOR2, NUDT14, CES1P1, MEF2B, PTCD1, JAK2, ZNF624, COX15, COMMD6, RBIS, PLCB1, LRPPRC, SEMA3B, GID4, MVP, EMILIN3, DKFZp451B082, AGBL4, FES, ANAPC7, DNAJB4, TASP1, PEMT, SMPD1,
TRIM23, ACBD4, HOTTIP, ZNF615, FDXR, CCDC124, TDRD10, PTPN18, IFT74, NUDT12, NFKBIB, FBXL18, UBAP2, HSD52, SYT9, WASHC3, EGFEM1P, ERVMER34-1, CC2D1A, HAAO, TUBB6, ESF1, INTS13, NPPB, MRPL11,
PTGDS, CC2D2B, ADPGK, CDK5RAP3, VSIG10, LAMC2, RAET1G, EI24, GFPT2, LACTB2, OTOP1, MAGEH1, MTUS1, BRD8, RBMX2, RPL21P28, ODF2L, TTC12, PPP1R21, GTF3C3, MIR2277, HECTD2, IL17D, CHTF8, DCAF12L1,
CD320, SLC26A6, ADRA1D, HCG11, LMAN2L, STOML2, QPCTL, MOB3C, CALR3, NDUFAF5, CLSTN2, BCL2L10, KLHDC4, ENTREP2, MIDEAS, MOCS2, LRRC75B, PKP2, AQP5, PHC1, SOS2, SUPT7L, LENG1, SCRN3, RAD51AP1,
NSUN5P1, MAOB, COX16, ZNF702P, ACTC1, VAC14, DDX19A, ACACA, NARS2, DHRS7B, DYNC1I1, DCAKD, ELAVL4, FAM201A, CFAP74, DTX2, SACK1F, COMMD4, ROM1, RIC1, NLN, SLC39A14, ZNF177, UTP14A, POFUT2,
PMS2, TEKT3, AEBP1, APOBEC3F, NANP, SECTM1, COMMD9, COBLL1, SLC15A3, HRAS, XYLB, SUSD5, ZNF471, LOC100288846, ISL1, LSM3, NDUFAF7, HDAC3, BMPR1B, GSTM4, TMEM117, DZANK1, SELENOI, SLC26A2, TMED2,
TIMM44, SIDT2, TIMMDC1, DNAAF10, LOC100506023, STIP1, ZNF605, FGF5, RNF135, STYXL1, TVP23C-CDRT4, CCDC57, NPTX1, CDKN2B-AS1, ZNF561, XKR4, HDAC9, ZNF788P, RSPH10B, PRDM10-DT, RNPEP, TENT5B, MRPL46, MISO1, DMWD,
H2AC8, ADAM17, ZNF385B, PIAS2, IRX6, MAPK13, KCNV1, RRAD, IFI30, ATG7, NUP107, ZCCHC8, CDAN1, BLOC1S3, DLK1, MT1A, LACC1, SPNS1, HCRTR1, ANAPC16, SYDE2, AVPR1B, ACP2, PTGFR, BICDL1,
RAB6C, ANKFY1, CHRNA7, SEPTIN7P2, AP5M1, CAPZA1, PSTPIP2, SPRYD4, ZMAT5, DLX6, FIG4, SEC22C, PRODH, ZNF146, IFT22, SLC9A7P1, IGSF1, TTPA, IGFBP1, FGF14-IT1, FXYD5, PLEKHH1, TANGO6, TTC13, TDRD7,
RPL27, ZNF502, ZNF768, GNAS, SNX14, OPRD1, FAM91A1, TIMM10, PSMD2, NR4A3, PKHD1L1, MDM2, MLYCD, FOXRED1, AQP3, TMEM255B, R3HDM1, CEP95, HEATR1, TWIST2, SP2, B4GALT4, SLC35F4, MAIP1, PLPBP,
MIR1181, SLIRP-OT1, LOC100289230, MED30, SPSB1, SDK2, CDK2AP2, APOC1, RGS7, NEUROD4, EFEMP2, PCDHA13, PITPNC1, R3HDM4, STEAP3, PIP4K2C, CFAP276, TMEM266, SCPEP1, CDC37, ATF6, CTU2, DMAC2L, MYCBP, RRN3P2,
ZNF132, SCARA3, PGGHG, CCDC63, C10orf67, CERS5, RHBDL3, CTBS, MARK2P9, CHP2, ZNF568, PTDSS1, NPFFR1, ADGRG2, FAAP100, TIPARP-AS1, MIR4634, EGFLAM, TSPAN11, SPINK2, M6PR, MRTFA, EARS2, TIGAR, SLC19A3,
CHKB-CPT1B, DIP2A, MIR4785, TPCN1, PADI2, SRSF11, DUSP4, KIF27, DAP3, SH3BGR, RNASEL, ZIK1, SCUBE1, KLHL26, RAB30, ZNF701, SPA17, NRBF2, NEUROG3, THOC7, GSTK1, PCYOX1L, ALS2, TPMT, IFT122,
ELOVL7, HYI, HTR7P1, ELOB, MIR4707, PTPN5, NRIP3, MAP3K11, TENT5C, CCDC110, PRORP, TMEM39B, TMEM45B, ZNF658, VPS35L, METTL24, ASPDH, RCN3, GORAB, RASL12, MTNR1B, TRIM37, CMKLR1, MYPOP, GBA1LP,
ZNF225, DOLK, ZNF226, MEOX2, TMEM170B, DDX11L2, TMEM132C, SDHAF4, PRTG, HYAL3, MET, KLHDC1, WDPCP, WFDC1, YIPF6, SIRT5, MORC2, ADGRL4, PSMC5, PPWD1, GPR6, SMIM20, ZNF334, MAP3K21, AMIGO2,
NLRX1, SETDB2, FBXO25, MARCHF4, CDADC1, IFTAP, GOLT1B, ZNF45, FHAD1, ZNF398, ST3GAL6, CCDC144CP, DIDO1, CXCL3, DDO, SLC5A8, EMB, ZNF354A, AHCTF1, LOC339803, LOC200726, SLFN12L, TTC28-AS1, C1QTNF1, ZNF461,
ZNF829, LOXL3, MTTP, RFT1, COX5A, PLCD3, HS1BP3, STXBP4, SPRYD7, MIR574, LRRC38, SNAPIN, POMK, P2RY2, NTMT2, LENG9, F2RL1, ATP11A, METTL2A, LETMD1, MIA3, CEP131, ETFA, ABTB1, MRPL16,
SDHAP1, ZNF35, GABRG1, ESR2, LPIN2, CMYA5, HECTD1, TMEM106A, SNORD49B, MTMR8, IRX4, ZNF473CR, MIR596, FAR1, COA6, LY6S-AS1, PRKDC, PVT1, ATRN, UGGT2, MRPS2, ACO1, AKAP13, GJA3, MGC16025,
MCF2L2, ZDHHC12, LOC389705, ZNF613, CDC42BPG, H2BC21, TP53, TMEM54, POLR2J2, COG1, AMZ1, ITFG2, GDAP2, SLC6A4, SARS2, GOLGB1, DIRAS1, ACER3, HOXC13, ZNF514, MTIF2, ITGB3BP, TAF9B, FSD1, FIBCD1,
ATF6B, TMEM9B, AKAP1, TNFRSF1B, OSBPL6, LOC100270804, PHOSPHO2, POU4F2, POLDIP2, KREMEN2, PACRGL, DNAJC5, PRELID2, COL18A1, MAP3K5, MRPL47, DLL4, LARP7, QSOX1, CABP1, GOLGA5, SHISA6, ANKRD36, TAMALIN, TMEM52,
NPL, DDX12P, KCTD18, ITSN1, NUDT2, POLR2D, HLF, LOC728024, ACE, CLDN3, TIGD3, CAST, ANAPC13, ANKRD20A8P, SSH3, SIX2, FBXO41, ANK3, ZBTB1, BIK, EXO5, ATAD3B, AP4B1, SOCS4, NXPH2,
SSBP1, DPY19L4, ZNF77, TLCD1, MOSPD1, USP13, DYDC1, FAM117A, LOC100289361, ZNF76, ZNF18, WARS2, RPUSD3, ZNF354C, ZFAND4, TOMM20L, ZNF10, PRIMPOL, ZNF565, SRRM1, MKKS, ABHD14A, RBPMS2, FGF12, SNRPE,
CTR9, PLCXD1, PSMC1, AP3M1, EFNA4, TIMM22, MIR589, CWF19L1, RAMP2, TSPAN19, EML1, GMEB2, FAM3C, GPN3, IMPDH2, ZNFX1, RHOV, ASXL1, KHDRBS3, ALDH1L1, FOS, CCDC69, GEM, RGPD8, UROS,
VPS35, CATSPERZ, PRDM6, RALYL, LGMN, FRMPD4, ZNF7, RNF31, ZDHHC3, CITED1, LOC728323, URGCP, TSSK6, HEATR5B, FAM66E, TMEM68, SVIP, CIRSR, LNPEP, SNRNP200, CEP162, SPATS1, PRDX5, G0S2, TBC1D8,
TRAK2, MYO5C, MYRIP, ABHD6, ENGASE, BORA, WIF1, ZSCAN1, GLRA1, SNORA26, GADL1, NUP93, NFS1, SLC52A2, TRAF2, CT62, STAMBPL1, SLC25A48, RIMOC1, BMS1, FAM114A2, ULBP1, INPP4B, IFIT1, RPS12,
SPPL2B, MFN2, FICD, FBXW8, INTS10, PRSS35, DNAJB2, SPTSSB, TSR3, RFX8, APCDD1L, TGFA, ZNF525, C1R, LYAR, KANK2, RAB23, TXNRD1, C21orf91, GATB, SETD7, NDUFV1, USH1G, PTCD3, HOXC10,
RPP25, LGALS3BP, GDF7, WASH2P, PRDM14, CABYR, ACO2, LRRC55, PGCKA1, LRRC71, SYCE2, UACA, MRRF, MYT1, FH, CFAP69, PLAAT5, SLC7A5, HOOK3, DPY19L3, NME1-NME2, DHODH, SHPK, FMC1, LMAN1,
AK9, GALNT9, SLC35F3, GRM6, ACTR6, TMEM138, ECI1, TFPT, TCHP, STAC, TECPR1, ZNF557, C7orf25, AP1M2, MCTS2, ANKRD31, ERLIN1, SCML2, SLC18B1, HP1BP3, SLC25A5-AS1, TTC17, CABCOCO1, DRC2, ABLIM2,
ANKZF1, CCKBR, GMDS, CDK11B, RPL7L1, DOCK3, FAN1, LOC642852, POLR3D, TENT4B, TATDN3, ZNF485, USP2, MSH3, DGKE, POMP, FSIP1, MYOF, TAB2, TTC34, ZMAT1, SNHG8, GIPC1, RAD1, MAP3K8,
PHLDA3, ARSI, THEMIS2, GDF10, TMEM192, PTF1A, LOC145783, SIRAL1, LOC100379224, CRELD1, ASNS, VPS29, SFT2D2, CCDC102A, MPHOSPH6, RPUSD4, GMNC, GSTO2, LRRC58, RNF139, NDUFA12, GLUD2, ZNF501, TTC3, DIPK1A,
ELP4, ORC4, UQCR10, ERI2, JOSD2, FANK1, C11orf71, TALDO1, COL23A1, TRAM2, FAM47E-STBD1, EXTL1, RIDA, TSSK3, SNX17, ACAD11, GDPD2, TMEM128, HHEX, GPC3, UBN2, ZZZ3, PPP2R5C, RUNDC1, ZNF440,
RBM43, SACK1B, SUOX, MYZAP, SRSF12, SMAGP, VSIR, TRAPPC13, NMRK1, C11orf65, U2SURP, MICOS10, LDAH, CH25H, POLR3E, BCKDHB, ATR, GPRC5A, CTSF, PCDHB6, RNH1, GALNT17, BBOF1, MIR210HG, VAMP7,
RSPH3, LOC728084, PPP1R3C, HOMEZ, UGT3A2, DMRT3, NPPA, LRRC40, ZNF454, FARS2, CEP76, PFN1, LINC00475, LINC00240, CCDC167, PLA2G4A, STAT2, CEP72, SLC66A2, RAB11FIP5, AKAP7, CTNS, FLJ45079, IGF2BP2, CALCOCO1,
SIRT6, PPP1R3F, GALNT10, ADAMTSL4, CARD8-AS1, ZC3HC1, LYSMD3, URB1, NQO2, CD109, EYA3, CD55, MPZL3, CCDC62, COX10, SNORD74, MZT2A, KCNS2, HMGN4, LOC653653, TBL1Y, UGGT1, ADAMTSL3, NELFB, SPG21,
RSPO1, MYLK, MSTO1, SLC2A10, TARS1, IRS4, ZNF785, SF3A1, DTD2, RUNDC3A, MAFG-AS1, CCNQ, ZP3, ZNF800, SUCLG2, SWT1, NCOR1, CDHR1, ARL14EP, DPYS, ZNF883, VWA8, EDEM2, OARD1, KCNIP4,
KLF11, ZNF790, BORCS8, HNRNPUL2-BSCL2, SELENOS, MDFI, SELENBP1, SZT2, FOSL1, PDPK1, SERTAD2, ZNF559-ZNF177, PROSER2, PEX13, S100B, IRAK1, PIBF1, CPED1, SPINT1, SREK1IP1, IFIH1, PRRT4, WDR38, PTGES, CHAD,
HGSNAT, DHX29, IFT56, ACTR10, NIFK, HOXD1, STEAP1, DDB1, CIAPIN1, TUBA1C, RPL26L1, STARD5, PF4V1, CKS1B, RPA1, IFT70B, C9orf40, CLEC2B, RNF212, ZNF784, KIAA0319, EDEM3, REXO4, IBA57, PRRT1,
TRPM3, CA8, RASA2, SPATA18, ITGA2, PARP9, FAT4, TBX21, TCOF1, ERICH3, LOC100288181, WDSUB1, ZNF75D, C2CD2, ZNF283, CFAP58, GSTM2, MEGF8, RNLS, SERPINI1, ZNF43, ZNF420, SMIM15, ZFAND2A, EIF1AY,
HRH2, ZNF436-AS1, COQ8A, FAM227B, PRIMA1, NUDT13, SNORA21, DRC9, TADA2A, CNTN1, RET, LSM10, ANXA1, SLF1, ASB7, SLC16A6, MRPL1, MIR4479, ATP2C2, RASA4, CCDC39, CENPK, ATE1, RIIAD1, DARS2,
SENP2, SRXN1, MCC, ADAM8, H4C3, CFAP65, BMP8A, ANXA7, CYP2J2, KDM6B, ACOT9, SLC35E4, CACTIN, BMP8B, TARBP1, BCDIN3D, DCLRE1B, GPR3, STXBP5, IGFBP6, LMLN, TTC21A, PATJ, DAGLB, ELOVL3,
DNAAF8, CPQ, ZSCAN32, FAM131C, LOC100130950, DPP7, SCLY, CHERP, L3MBTL4, PRELID3A, CHRDL2, FAM219A, ERCC6, CDCA2, CFAP221, TTLL5, CHD5, KDM4D, KLF12, DNMBP, ACCS, LOC202181, MROH8, AHDC1, PIGF,
KCNJ8, MIPOL1, TXNL4A, JADE2, SIVA1, ENPP5, ORAI2, TMEM217, ANAPC11, ANKRD33B, RPL4, OTUD4, MED16, RNF141, VPS45, TAF5L, KANK4, UTP18, MED19, SUMF1, AMDHD1, RPL23AP82, KAZALD1, GART, DNAH7,
MANBA, INGX, ATF1, DDIT4L, VTRNA1-1, FRMPD1, TLCD4-RWDD3, APOC1P1, PRKACB, NME9, ELL, NIPAL1, TLR5, LOC100130093, ZBED3, ZBTB20, RNU6ATAC, DOCK1, ZNF260, ZNF81, MDGA2, LOC285626, GLP1R, SLC25A19, CRTAP,
DEMA1, YIPF5, PER3, LINC00339, XKRX, TRIP6, FAM3A, LRRC36, NMUR1, CCDC34, LOC100129361, MICU2, LLPH, OGDH, P2RX7, TMEM86A, NACC1, RNF207, MTRF1, DUOX1, TBCK, RAB4B, LRRC8C-DT, NVL, VWCE,
TRAPPC10, TRIM58, MPI, DYNC2I1, NDST4, ZNF667, AKR7A3, CETN3, TBX3, SHC4, TXNDC16, RPL12, HMGCL, SUPT4H1, PLAT, CRTAC1, MSRA, L3HYPDH, CHST14, TMEM106B, GFM1, FNIP2, PDF, XRCC2, AMACR,
RPS2P32, SLC48A1, COL25A1, SLC18A2, RPS6KA1, SAMD8, MIB2, OAF, SYCE3, HNRNPH2, TMEM220, ITGA5, ZNF823, LDLRAD3, CHCHD6, PRMT3, WDR7, ZNF614, SERHL, GK, CMTM8, NKAIN3, YBX3P1, YTHDF1, CDK2,
CWH43, MTMR4, MGC16275, KCNQ1OT1, TIRAP, PEBP1, MTRR, RPL17, KLHL27, SRSF9, CD274, ULK4, SRY, TXNRD2, NUDT15, ZNF468, TAB1, LINC00612, GPRASP1, KCNMA1, IGLON5, VSTM4, SRPK2, SCAF11, LSR,
PAFAH2, CCDC160, ERAP1, SRRD, VMP1, TMEM215, RAMAC, TPGS2, NTF3, AP3B1, UTP20, GRIP1, PDE8B, ZNF664-RFLNA, PCBD2, WWC2-AS2, CNTN5, SKAP2, INTS15, METTL6, PRC1, RABL2A, TMEM59L, ARB2A, GGACT,
FZD3, SNORD61, SDC4, PRPF4, ZBTB5, ZNF653, PSMG3, GLS2, PM20D1, MIR718, OLFML3, NUDT16, AIG1, ATXN1L, TEFM, MRPL32, SLC5A7, VPS13B, NPC2, RPE, REM1, MARCHF2, OTUD6B, CCDC43, MAPK4,
MRPL3, FPGT-TNNI3K, WDR75, CAMK1D, CGNL1, FRMD6-AS1, NACAD, HSPE1-MOB4, BUB1, ABHD14B, FDXACB1, ALDH4A1, MYL12A, CREB3L4, NUDCD2, MTMR1, ENTPD7, DAP, KIF20A, LIG4, ILK, GNAZ, LRRFIP1, FOXL2NB, HADHB,
SPESP1, ZNF324B, SCNN1B, ECT2L, PSMB7, GAB2, TIGD7, LCLAT1, AGBL2, BRIX1, DNAAF4-CCPG1, DCAF1, SMARCAL1, EIF2B1, SNTG2, MIR4508, TIFA, ENTPD8, MCM8, TMEM183A, SLC34A2, ZNF341, PRKAA2, DDX5, XK,
HGS, NEMP2, PEAK1, LAMA3, ZNF350, TICAM2, ZNF668, CUX1, MAK, FLCN, MUTYH, RPS6KA2, FAM149B1, AMZ2P1, C8orf48, USP53, CTXN2, ABHD11, ZSCAN29, PNKD, STK32B, ICE1, DHRS4L2, TTC39B, KCNQ4,
TTLL6, PTGS2, HFM1, ARV1, JDP2, TBC1D9, MTMR10, POLR1A, FASN, QTRT2, GRN, PDCL3, ALKBH8, PSMD10, ZNF445, ZNF510, MRPL20, TERT, TSLIG3A, SLC25A15, SLC38A12, PIGG, GTF2H3, TMEM35B, BPHL,
SETDB1, SYN3, PARD3B, TVP23C, FPGT, STOX1, XPOT, ABCC4, NPPC, MIR4687, MIER1, MTX2, CHMP2B, SUV39H1, TENT5A, DBT, DPH5, SYT14, PLA2R1, FBXW9, TMED3, ZNF791, ARL16, THNSL2, ALDH2,
TAFA4, P3H1, EXOSC5, RAB11FIP1, SNORA7A, EMBP1, ARHGEF37, LETM2, MAP3K13, SORCS1, AMDHD2, VIRMA, ZNF346, SDSL, ROMO1, EPOP, SEH1L, RNF20, ZCCHC4, PCIF1, LINC02908, XKR8, DCUN1D2, MESP2, SLC22A4,
PATL1, PTER, ORC3, RAB40C, PFN4, CEP83, PI4KB, CPNE5, HSD17B7P2, ZNF571, GLRA3, MNS1, FAM156A, CLIP1, TTC7A, CEP15, SLC22A16, ZDHHC1, PRKAA1, SHISAL2A, RGR, OSGEPL1, VPS26C, MED29, ZNF835,
ZMYND19, SLC25A20, MXRA5, WDR37, CGRRF1, RABGEF1, IL15, DDX11, DNAAF3, NUDT22, VEGFB, DTNBP1, CCT7, C22orf23, CHFR, CORO2A, LOC257396, RPL21, JAG2, STK26, SCN9A, CDH23, RAP1GDS1, HHIP, MCRS1,
RPF2, PDZD9, IFNLR1, RHBDF2, SOWAHB, DCAF17, GAL, SYBU, ERMARD, LRRFIP2, PHOSPHO2-KLHL23, ZFP69B, FAM86C2P, ATRAID, KIF23, GDPD5, ACER2, EIF2D, ISL2, ANKEF1, ANKRD18B, NKX3-1, CMTR1, CMC1, SLC38A9,
TIMP1, GJC3, LOC728554, LGALS8-AS1, PI4K2B, SLC35E2B, ST8SIA6, RCL1, TBC1D1, CDH9, ANKFN1, LOC389247, DTX1, DPH3, PSMA5, CYB561A3, PRKRIP1, RRP15, TICAM1, IREB2, CYP24A1, RBL1, POLR2J3, HERC2P2, DPY19L2P4,
POM121L2, MMACHC, NUCB2, ASTE1, SPIN2B, LOC399815, CYB5A, MED26, HAP1, ACAD10, FOXI3, BRCA2, MME, BAHD1, PREX2, ABCA7, SYT15, GTF2F1, ESRP1, LPCAT3, EIF2S1, CDPF1, FOLH1, TNK2, CASC3,
CHMP5, WNT6, LOC283683, RUFY4, UTF1, CFAP161, C14orf119, TSLIG3C, SLC35E2A, RO60, STK32C, JAK1, PTCH2, UCHL3, INSR, MAP6D1, ARHGAP26, B4GALNT3, KPNB1, ZDHHC16, KIAA0825, LRRC34, CDCP1, SERGEF, PRICKLE4,
ZNF214, TXNRD3, TMEM176A, SNORD45C, ZNF365, OGFOD3, GORASP1, PEX11A, LINC02872, TMEM171, AREG, MANBAL, ERGIC3, NDUFA9, KCNIP3, STK17A, SLC25A17, JRKL, MPV17, ASB1, AVPI1, CLMN, KIAA0513, H4C1, CCM2,
C19orf25, PHF5A, TEDC2, BAALC-AS2, SERF2, LOC647323, TRIM56, MED8, BRMS1L, CFAP206, HIGD2B, LINC00473, DPP6, OPRK1, SPATA33, PRXL2B, HTATIP2, MRPL38, IZUMO2, CPNE7, ENTPD5, FAM89A, ZC4H2, CBY1, TMEM61,
ANKRD55, TRIM25, SPDYA, ZBTB26, MAGI2, NLRP14, MITD1, SEC16A, RASSF1, C14orf39, AHCYL2, NDUFA2, GALNT3, MPC1, ANAPC10, ELOVL1, ABHD5, EMID1, METTL18, NOXA1, PINX1, XPC, NEBL, HSBP1L1, TRIM21,
RNF213, TMEM234, NEGR1, SLC35D3, DGKQ, USP4, HSD17B14, MIR4710, ZNF511, SCN4B, VPS41, BRCA1, HRH3, PMS1, RAET1L, SH2D3A, COL14A1, TMOD2, MGMT, GOLGA2, ZNF462, TMEM101, BRAP, DHRS1, DNAI2,
IFT54, C7orf57, TMCO1, DRAM1, GREB1L, ZBTB24, SLC16A13, KCNA1, TFCP2L1, OPRL1, PLEK2, TMEM9, STX4, RSPH1, CHAMP1, KIF19, GFRA3, DIAPH3, NRIP1, RPS25, SPRNP1, H6PD, LOC644656, RBBP5, CREB3L1,
STIMATE-MUSTN1, DENND5A, MPHOSPH10, CISD2, SLC39A3, NDUFAF1, YIPF1, UPK3A, ARID4B, DGCR6L, SON, SLMAP, RLN1, GTF3C5, CLN8, PHB1, FBXL19-AS1, GNG3, ZNF396, LRRC32, BCL2L12, TNFRSF18, MTFMT, CORO1B, EXOG,
ZNF639, LOC220729, DHX57, SNORA13, MTMR11, OSCP1, LOC100505715, LAMC1, FANCM, EPHB6, RELA, PMVK, GPR27, ZNF808, PIKFYVE, RIN1, ZNF600, FOXC1, SBDSP1, SLC4A1AP, ACLY, L3MBTL1, IGHMBP2, ZNF490, ZNF112,
TRMO, ODAD2, CCT6A, ALKAL1, ADAMTS14, BACE1, FEN1, NPHP3-AS1, SERAC1, ANXA11, TMEM120A, ALOX5, RARA, GALK2, DACT2, HCCS, CFAP91, PTPRD, UBE2G2, RFX6, RHBG, NME1, PIH1D2, LTBP2, DMRTA1,
ZNF286B, CCDC68, SCRN2, C5orf52, SAMD4A, ATRIP, MARVELD3, ATG4C, EMC2, TMEM44, KLHL33, RILPL2, PPP1R35, SYTL4, MIR636, HEMK2, ZNF774, RCC1L, KCTD13, MPP1, MFSD1, SNORD50B, DAPL1, KREMEN1, PHACTR3,
SELENOO, ASB13, INKA2, PICK1, AAMP, SPATA4, KANK1, WASF1, ABCB4, INTS9, CNOT9, ODAD4, TROAP, PNPLA3, FZD4, SLC30A6, IRAK4, SFXN4, NOC4L, ALDH1A3, INSM1, TNFSF12, COPZ1, SIPA1, ZNF174,
RTF1, LIN7B, METTL13, SLC6A3, SLC30A9, NME4, KCNQ5, RAB3IL1, H3C11, ISG15, LY75-CD302, CALCR, BARX1, SYNPO2, CRK, PSMA2, GTPBP10, ATG10, HINT2, FAM110C, POLE, KRAS, SLC50A1, SLC27A4, GXYLT2,
ART5, EXPH5, DNAH3, PSMC4, CPEB1, PARD3, ZNF165, LDLRAP1, GHR, UQCRC2, SGF29, WNT7B, GALNT5, TNRC6B, ZKSCAN2, PFKFB4, TMEM87B, SEC24A, CFAP210, PIGK, LOC392232, RFK, NDUFB3, OSGIN1, POP1,
PTPMT1, GYG2P1, PGF, ATM, C1orf74, UXS1, KLHL12, TUBGCP5, MDH2, VPS53, CCDC185, RNF138P1, PSMD5, PANX2, MTERF3, RUNDC3B, ZDHHC24, RSPH4A, NOC2L, TOX4, DCAF6, AHI1-DT, NOMO1, PSMC3IP, TMEM64,
SNAI3, GPS1, P4HA2, AFG1L, BIVM, ZNF697, NIPBL, TRAPPC4, CARINH, DPYD, PTGR3, ZMAT4, MRPS11, CRCP, LOC100507501, PNO1, EDRF1, ZFP2, CIZ1, RING1, BANF1, KCNK13, SCNM1, ARRDC2, ENY2,
MRPS25, RSU1, KIF6, LYN, ZNF285, HACD4, RASGRF2, ZCCHC17, SCARNA16, NAA50, PLD3, KMT5C, MGAT4C, CFAP73, ORMDL3, LOC100268168, IMPDH1, BCAS3, H2BC18, GREM1, WWC1, SORD, NAGPA, PRR5-ARHGAP8, LVRN,
XRCC6, NEURL2, ARL6, ZNF337, CCDC28B, EFCAB7, EXOC2, LOC100506368, AUNIP, TCF7, TRAF1, PITHD1, ACP6, ZBTB45, PRPH, CNPY1, PLSCR4, APBB1IP, ZC2HC1C, PDXDC1, LCA5, EIF5B, PKD2L2, MAF1, RCE1,
VPS54, TBX20, AGTR1, FRZB, AKAP5, STX17, ABCA11P, NFX1, CLIP4, TACSTD2, NUDT17, TBK1, MIR4792, MYL12B, LOC100272217, NWD2, RNF103-CHMP3, CA3, PLPPR3, CEP44, SDHAP2, ZNF778, ZNF222, REXO2, HSD3B7,
LAMA5, ASH1L, DHDH, SNX9, GRK5, CUTC, SMNDC1, ENDOV, RCOR3, NAP1L6P, BACE2, ZNF786, SYPL2, DDX54, BANK1, TMEM179B, SLC25A14, PPTC7, TPT1, CIMAP3, SLC22A3, ENPP4, C18orf54, PKDCC, RAB3C,
SMYD5, CYB5D2, PFKFB2, MELTF, LDHD, DGAT2, PAPOLB, DTX3L, MSRB1, MRPL4, SRM, ZSCAN22, ENPP2, MAPK11, NDST3, THUMPD3, ATAD2B, A4GALT, SHE, LOC729506, ZSCAN31, GTF2H2C_2, GAN, CENPN, CNDP2,
MBNL3, RPS6KA4, UAP1, ENO4, C10orf53, TNFRSF13C, TRPA1, BOLA3-DT, TOM1L1, TMEM63C, RBFA, DDX50, OVCA2, ZNF674, UQCR11, OSMR, TMEM185B, TTK, NGDN, SP110, DGKD, ZNF324, FGGY, BAG3, TRPC7,
TP73, RRP7BP, ZNF84, SLC13A5, ERN1, SPSB3, UBALD1, ARL1, FBXL21P, FAM120A2P, GPR155, CCS, RFWD3, LPAR1, TNFRSF10C, WT1-AS, TLE6, E2F8, FN3K, BET1, TGFBR2, DHX35, TEX264, MTG1, UTS2B,
ATG3, SLC2A12, CFAP46, ARHGAP42, RBM10, MED10, VMA22, CHM, LOC441242, LINC00471, HAR1B, LOC100128398, SOWAHC, LBX1, ING3, GSS, ELP3, ACOT12, ZNF438, MTM1, GRTP1, EFHC2, KIAA1586, MPST, WDR62,
TJAP1, ARHGEF10, LOC389033, TMEM87A, TMUB2, TPTEP1, NFE2L1, MRM3, ADGRG6, NDST2, PTH2R, CYB5B, EPHX2, LPP, MRPS9, NFATC2, MAU2, CAB39L, RECQL, ME1, TDRP, CFAP410, PAQR5, MBOAT7, SDHD,
ADARB1, NFRKB, NEDD4, TIGD1, NOP2, FANCB, ENSA, DIPK1C, PC, LOXL4, PRR19, DENND1B, ZNF239, CENPP, SLC35A3, PRICKLE3, SMYD2, GSTM5, CFAP299, CDR2, C12orf75, ATOH1, INIP, FBXO22, ANKRD28,
SPMAP1, CSTF1, TYMSOS, ZNF233, NUDCD1, GRK6, IGFBP7, LOC100134868, SRPRA, IMPACT, RASSF8, EPHX1, LGALSL, NGLY1, BCCIP, THG1L, KCNK10, GALNTL6, CNTN6, XAB2, SEPTIN8, TTC38, USP43, MORN2, TMBIM6,
RPS6KA3, RABEPK, SNX10, MYD88, XRCC4, ANXA4, SLC37A2, DMRTA2, POGLUT3, ATP9A, C4orf46, GPAM, GAS2L1, IGF2R, RAB35, FAM81A, TLR3, DOCK6, GNPNAT1, VPS26B, NALCN, COQ3, PRPS2, EPHA10, TADA3,
SLC71A3P, ANKRD40, MRPS7, SSX2IP, TRMT1L, ZNF23, GLIPR1L2, DPY30, LMCD1, PPP2R3C, MAP3K12, PPIL6, TRIM14, PRIM2, ALG12, SPRY4, SNCB, GLOD4, INTS4P1, ENOX2, CFAP47, CFAP20DC, HOOK1, TEAD2, IQCH,
LGR5, MTMR2, EEF1DP3, RBM12B-AS1, NOP9, CRACR2A, MIMS1, ZNF488, PRRG3, SHC1, FKTN, CHRNB4, ANKRD13D, VPS37A, LOC100287015, SELENON, LCMT1, STK32A, MYLK-AS1, PSMD14, IMMP1L, CAT, DUOXA1, DOK7, LOC100499484,
SIPA1L3, TM6SF1, IDE, C1orf174, OSTM1, ACVR1C, ZNF467, ABCC10, YIPF4, PKP1, CREG1, DNAJC21, MLXIPL, SLC16A10, NEUROD1, SEMA3A, SHROOM4, ENPEP, ZDHHC15, MZT1, QRSL1, CACNA1G, GSN, PHF11, RASD2,
THYN1, GON7, SUSD3, PCDHGB4, ETNK2, MEF2A, SCRIB, TFPI2, MASTL, KIAA1217, FBF1, ORC6, DESI1, S100A6, TMCC1, SUPT6H, CINP, RPS23, AP3M2, SFT2D1, DIRAS3, RSPO4, TNFAIP8, BEST1, CIB1,
SLC35D4, PALB2, TVP23B, PMM1, SLC6A2, ZFYVE9, FLJ37035, SLC49A4, DDX59, SLC25A16, LTV1, RAB28, LOC100134368, MBTPS2, SUMO3, LOC285074, PPARG, BBLN, TANC1, PEX11G, GRK3, SHPRH, FGF22, DERL2, ZFPM2,
STIM1, LARS2, MIR3655, NRK, MYOM3, ATAD3A, ERICH6, CYGB, C3orf62, ULBP2, MGAT4A, ANXA3, KLK13, LOC439994, LRFN4, ADAMTS12, SLC46A1, PSMD9, TEC, EEF1B2, AP1S1, SCMH1, TXN2, SCNN1G, TOMM70,
TMEM18, ADCK1, GMPR2, LRSAM1, ZNF442, MCMDC2, ALKAL2, SSH1, CCDC169-SOHLH2, TRIP12, GFPT1, COPS2, RNF26, LOC643201, CCDC163, PEX26, TWNK, NIPSNAP3A, ZNF32, MYH7B, WDHD1, NCBP1, KMO, PRKACA, COQ6,
LINC00336, LTAP1, INSYN2A, CRPPA, KDM5D, CTNNAL1, VPS25, TMEM50B, CEP63, FKBP15, MNX1, RNF43, HMBS, ADCYAP1R1, ISG20L2, EMILIN2, D2HGDH, PISD, ALKBH6, ANAPC15, SMIM14, ATP5PF, CCDC134, IRAK1BP1, BTN3A2,
TBCCD1, GAA, KDM1B, VDR, NDUFC1, ANKMY2, PAXIP1, GNA14, KCNJ9, ATP6AP2, EIF2AK4, OPRM1, MED13L, ARFGEF2, ABHD14A-ACY1, SLCO4A1, EXOC3, FTCDNL1, YJEFN3, MAVS, RNF25, TACC3, PIGZ, GPATCH4, PURG,
SLC27A6, CSMD2, ERRFI1, ADAT2, RGS22, KCNN2, TESMIN, ALKBH1, AXIN1, SLC12A2, RCOR2, TCTN1, ERICH5, ABHD12B, MAD2L2, LOC100288842, COPRS, IL10RB, MTNAP1, ONECUT1, ARSA, MYO1D, DISP2, SGO2, NRIP2,
GYS1, SCGB1B2P, GATAD2A, LINC00485, ZNF793, SEPSECS, JAK3, NPM3, SLC22A15, ACAN, LARP6, CLDN1, DPYSL4, KMT5A, SOWAHD, ATP6V1C2, ACRBP, KCNE4, PABPC1L, MEDAG, LOC100130451, SNRNP40, GJB3, ATP5MK, FAM217B,
VPS4B, WNT9B, FBXO48, DDI2, FAM135B, POLR2I, GPATCH2, ALDH5A1, METTL2B, ZNF300, FST, ZNF670-ZNF695, DTWD2, CFAP44, FANCE, B9D1, DDX20, TRMT10A, PLEKHG6, CFAP92, SRBD1, PARPBP, HMCES, DOCK5, H2AC15,
CREG2, PSRC1, PIGQ, SPATA7, ZSCAN30, FAM162B, CEP57, SLC38A11, IMMP2L, CD34, OLFML2B, COPS7A, CYP4F24P, SGO1, RBM27, ADAM11, CCDC137, CEP350, OSTF1, ZBTB49, GAB3, CA11, COQ9, NHLRC1, DNTTIP2,
ZNF582, KCTD2, MRPL45, RANBP10, ADAMTSL1, SMG9, ELAPOR1, KIRREL2, KCNK5, SNORD50A, EDA2R, CELF6, AGBL5, GCC2, HYDIN, ORAI3, VSTM5, PMS2P4, XTBD1, NAB1, NAPRT, RAB4B-EGLN2, VPS26A, TBL2, WDR3,
CHST6, CRYBA2, BAX, PPM1F, HS6ST3, ARHGAP5, IRF8, DRC1, NMI, HENMT1, MANEA, PIR, JHY, CLXN, ZNF444, ANO1, CCDC13, BICD1, ZNF524, LPCAT2, TOMM22, HSCB, NCOA7, MICOS13, MANF,
ZNF252P, PLEKHA7, PIAS3, TMEM134, KCTD11, EVI5L, PODXL, FAM27C, LOC100131347, RPL22L1, ACSS3, MVD, CHCHD3, LYSET, DYNC2LI1, RASL10A, ELL3, SV2C, HTRA3, AIMP2, RUMY2, EHD2, TRAF3IP2-AS1, ANKRD6, COL22A1,
MADCAM1, TSACC, DENND3, DDX6, PITX1, WDR89, NDUFV3, FAM216A, KRABD1, ADA, GAB1, RIPPLY3, TRIM68, CDKN2A, PPL, BARX2, TMEM167A, PUS7L, DNLZ, PCOTH, TUBA1B, PIN4, CCDC121, SNORD104, SPATA24,
TTC8, RAPGEFL1, MERTK, RHBDD1, MTERF4, LAS1L, ADAMTS15, DZIP1L, TBC1D16, ENTR1, ALG8, SLC30A7, SERPINE1, RASEF, TTLL3, XPO5, TSPAN4, ABT1, SLC47A1, PNPO, GREM2, PCDHA1, TSEN2, BOC, NAMPT,
CDC123, BORCS8-MEF2B, ANTKMT, UTP4, SGPP2, EZH1, CHAC2, CASP3, DUS2, TMEM208, SHC2, FMO5, PCNX2, EBPL, CCDC157, SYTL2, CEP20, FAM76A, HACD1, GPALPP1, LOC100288974, MAGEL2, GIPC2, LINC00685, HDAC8,
COQ2, EIF2S3, NUDT8, MIEN1, NSL1, FLYWCH2, SLC25A32, EMC6, INPP5F, CASK, SPEF2, DARS1, DCDC1, AGFG2, SUGT1P1, LINC00652, ECE2, POPDC1, SLC6A20, NPR2, ATP5F1D, SAP30BP, LXN, ATG4A, OTULIN,
SPEN-AS1, ATP13A4, SLC7A6OS, FUBP3, CYP27A1, EXD3, SPAG17, ZNF271P, FABP3, SLC35D2, MAP2K5, CRYZ, FREM3, ZNF202, ECD, SMPD4, TSC2, PGAP3, COL12A1, ARAP1, TCF15, SND1, METAP1, TMEM79, HTR7,
MIR1470, KCMF1, THAP8, TGIF1, HMX3, ESX1, CEP104, COL6A2, ZKSCAN7, ZNF799, PIGW, NOP14, KIFC3, SEMA4B, APIP, FAM135A, SLC2A4, ZNF432, RUBCNL, STAG3L3, TMEM183BP, DES, NMBR, PLBD1, UBE2D3
